GO term: protein deneddylation
Species: Canis lupus familiaris
Database: Gene Ontology annotations
Description: The removal of a ubiquitin-like protein of the NEDD8 type from a protein.
Identifier: GO:0000338
Parent terms: is a protein modification by small protein removal
Aspect: biological process
Evidence codes: IBA biological aspect of ancestor; IEA electronic annotation

Genes annotated directly (3):
- COPS7A (COP9 signalosome subunit 7A): involved in, IBA; IEA
- GPS1 (G protein pathway suppressor 1): involved in, IBA; IEA
- SENP8 (SUMO peptidase family member, NEDD8 specific): involved in, IBA; IEA

Genes annotated directly: involved in, IEA (6):
A0A8I3S3T7, COPS3, COPS5, COPS6, COPS8, TOR1A
